# autosomal recessive congenital ichthyosis 3

Organism: Homo sapiens
Source: GenCC gene-disease validity submissions

Genes (1):
- ALOXE3 (arachidonate epidermal lipoxygenase 3): strong (autosomal recessive, Genomics England PanelApp); strong (autosomal recessive, Labcorp Genetics (formerly Invitae)) PMID:11773004 PMID:19890349; definitive (autosomal recessive, G2P) PMID:11773004 PMID:16116617; strong (autosomal recessive, PanelApp Australia) PMID:16116617 PMID:26370990

Identifier: MONDO:0011680
